Gene list: TG(22:0/20:2n6/20:1(11Z))
Species: Homo sapiens
Database: Harmonizome dataset HMDB Metabolites of Enzymes
Link: http://www.hmdb.ca/metabolites/HMDB46687
Set type: metabolite
Association: protein-metabolite associations by manual literature curation
Measurement: association by literature curation

Genes (34):
- MOGAT3 (monoacylglycerol O-acyltransferase 3)
- APOA4 (apolipoprotein A4)
- APOA1 (apolipoprotein A1)
- APOC3 (apolipoprotein C3)
- PNLIPRP1 (pancreatic lipase related protein 1)
- P4HB (prolyl 4-hydroxylase subunit beta)
- LIPG (lipase G, endothelial type)
- CEL (carboxyl ester lipase)
- DGAT2 (diacylglycerol O-acyltransferase 2)
- PNPLA4 (patatin like domain 4, phospholipase and triacylglycerol lipase)
- CPT1A (carnitine palmitoyltransferase 1A)
- APOA5 (apolipoprotein A5)
- CES1 (carboxylesterase 1)
- DGAT1 (diacylglycerol O-acyltransferase 1)
- PNLIPRP2 (pancreatic lipase related protein 2 (gene/pseudogene))
- MOGAT2 (monoacylglycerol O-acyltransferase 2)
- LIPF (lipase F, gastric type)
- PNPLA3 (patatin like domain 3, 1-acylglycerol-3-phosphate O-acyltransferase)
- APOB (apolipoprotein B)
- LIPC (lipase C, hepatic type)
- CPT2 (carnitine palmitoyltransferase 2)
- CPT1B (carnitine palmitoyltransferase 1B)
- APOE (apolipoprotein E)
- SLC27A1 (solute carrier family 27 member 1)
- MGLL (monoglyceride lipase)
- LPL (lipoprotein lipase)
- LIPA (lipase A, lysosomal acid type)
- MTTP (microsomal triglyceride transfer protein)
- CD36 (CD36 molecule (CD36 blood group))
- LIPE (lipase E, hormone sensitive type)
- PLB1 (phospholipase B1)
- CETP (cholesteryl ester transfer protein)
- MOGAT1 (monoacylglycerol O-acyltransferase 1)
- PNLIP (pancreatic lipase)
